unc-55 (Nuclear hormone receptor unc-55) (part 3 of 3)
Caenorhabditis elegans, GTRD 18.06

Method: at least one ChIP-seq meta-cluster of the factor in the promoter, -1000 to +100 bp from the transcription start site

Bound genes, continued:
Y55F3BR.16, F42A9.18, flp-13, C14F11.32, ZK377.14, egal-1, timm-23, T14G11.1, ZK970.10, F54E7.10, F44A6.4, tbc-11, 21ur-1087, mrpl-34, Y41D4B.4, F25F6.t2, oga-1, ZC477.15, T22D1.3, mca-1, lact-9, let-413, C06A1.4, T04C12.22, K07A9.5,
F54A3.10, C02F5.15, F35G2.17, cids-1, R12B2.7, F54A3.6, T16G1.9, 21ur-15068, Y39A1A.22, K09C8.11, DH11.7, sqv-1, arx-7, mfsd-13.1, rps-8, rps-4, ipla-2, F28F9.12, wbp-4, acp-2, flap-1, unc-55, F59D12.11, 21ur-2072, dlat-2,
mir-90, ZK678.t1, B0464.6, golg-2, nhr-47, F37F2.4, C13F10.7, Y71G12B.44, LLC1.120, F42A9.8, 21ur-8646, C37A2.t1, F58H7.10, F55H12.7, spig-16, tbcb-1, cert-1, C46H11.10, xpf-1, Y54G2A.45, Y37A1B.337, ndk-1, C09G1.6, hcp-2, M04B2.11,
F40E10.9, tin-9.2, aha-1, gfat-1, F46H5.9, Y53F4B.9, tnt-2, Y92H12BR.3, D1046.6, ZK525.8, 21ur-3285, Y116A8C.9, unc-115, efr-3, ZK154.4, Y69A2AR.18, nucb-1, sqt-1, vps-52, 21ur-4291, ZK973.1, cyn-15, mrpl-35, mmad-1, mir-2218.1,
ZC443.2, 21ur-3500, hpo-35, F13G3.6, ntl-2.1, R08B4.13, unc-98, K02F2.11, unc-83, F46H5.4, baf-1, lin-46, F40F4.7, F46H5.3, cwf-19L2, K10C3.13, Y82E9BR.19, tif-1A, F52H2.5, F53E10.1, ostf-4, aakb-2, B0379.13, cah-1, lin-38,
T22C1.6, Y48G10A.2, gop-1, C33F10.24, ZK287.11, K02A11.10, rbf-1, C50E3.5, pat-9, D1086.8, dhs-25, rsa-1, 21ur-6674, dlk-1, 21ur-12119, T24B8.3, gas-1, F07E5.5, 21ur-11572, duo-3, phb-1, pes-5, C10G11.6, gcn-2, ceh-20,
mrpl-36, cyn-3, C49G7.10, nhr-228, bmy-1, Y48G1C.8, F55A11.10, 21ur-14338, C11D2.4, fdx-2, C01G10.10, arrd-22, mrrf-1, wdr-60, T03A1.5, exos-9, Y37A1B.331, 21ur-3568, B0273.112, C31H1.97, T03F1.12, micu-1, apa-2, 21ur-7330, seb-3,
21ur-2895, W02B8.12, 21ur-4907, K02C4.8, sdha-1, trap-3, F56A8.3, mett-10, cyb-1, 21ur-7817, kat-1, Y67D8C.14, ncap-1, K10D6.12, slo-2, ZK377.13, prel-3, cdc-6, Y39B6A.37, yars-2, hcp-6, F17C8.3, B0228.7, lin-42, rpl-36A,
Y67A10A.14, W01D2.7, ZK180.17, mbk-2, gcn-1, Y56A3A.33, T15B12.t1, C06E4.6, Y71A12B.31, R01E6.17, tmem-132, rpl-27A, 21ur-15660, cids-2, cdc-42, spe-36, pde-2, zipt-7.2, arx-3, ZC412.5, unc-112, ndx-6, aka-1, F31D4.10, C36E6.2,
C44B7.15, vhp-1, K04C2.11, Y71A12B.12, F29C4.9, K06A4.13, C34F6.7, C27H5.9, F54E4.12, bre-1, mrt-2, hxk-1, C44H4.12, 21ur-8702, ssl-1, tpp-2, clh-5, F54H12.9, K01B6.8, mec-4, T18D3.1, W10C8.8, mpk-1, 21ur-3785, rib-2,
21ur-11143, C36F7.t3, K02A4.t1, T20B3.1, kbp-3, mtr-4, tts-2, chmp-7, R10E12.5, F37A8.1, F01G12.15, hsp-12.6, 21ur-12705, nmtn-1, dcs-1, ect-2, pbs-3, Y71F9AR.9, F46C8.8, dna-2, T26C11.10, abts-3, his-59, cyp-33C4, K04F10.3,
tmed-1, C49F5.6, ppk-1, mesp-1, E02H4.8, K03H1.19, T06F4.11, Y71G12B.35, sel-2, gei-14, rpl-38, C26G2.11, WBGene00022116, W02C12.2, phip-1, cam-1, pcaf-1, tln-1, Y38E10A.30, sul-1, Y39G10AR.11, snf-1, 21ur-4010, 21ur-1908, B0524.6,
rbg-2, fbxl-4, 21ur-2369, citk-2, arp-1, chd-7, Y32G9A.15, madf-2, lin-61, rab-18, Y34B4A.15, 21ur-9650, F09E5.9, 21ur-5528, har-1, ZK858.6, M79.14, lpd-6, pik-1, knl-1, F14B8.t1, F28A12.6, tomm-70, twf-2, his-72,
21ur-6492, F55B12.14, F57B9.1, C04A11.t1, Y37E3.27, ZC123.9, Y39G10AR.24, C43G2.25, 21ur-4138, ostd-1, T20B12.12, W06H8.5, F57A8.1, W09G10.t1, ldp-1, C14B9.13, mrpl-1, eaf-1, cgh-1, phf-14, Y55D9A.2, Y73E7A.5, pold-1, ZK270.5, istr-1,
Y34D9A.3, C36A4.4, Y76B12C.3, exoc-8, C53B4.3, wee-1.3, F01G12.9, K02F2.5, emb-4, F28F8.t2, hpo-8, mab-9, ZK643.2, F32A6.t1, mans-1, unc-26, anc-1, F42A10.11, C47D2.4, rcq-5, C48C5.t3, mtm-6, hil-2, glit-1, T21B10.4,
ndua-1, tag-280, txdc-9, ZC262.2, F16B12.1, haf-7, daf-19, 21ur-8250, zwl-1, allo-1, 21ur-14096, D1069.3, 21ur-14381, nhr-142, pfd-1, C03C10.11, taf-6.2, T14B4.3, fbxa-13, rpl-37.1, twk-24, B0350.t1, Y37A1B.332, linc-82, hex-3,
F52B11.5, F12F6.12, E04F6.6, K05C4.2, W06H8.15, ndub-5, ani-1, C52B9.4, F58B4.10, C01G10.7, F43D9.13, C30D11.2, tag-353, tgs-1, 21ur-12380, crn-7, gsox-1, F26F12.13, 21ur-6472, Y48C3A.25, K08B12.4, H21P03.7, 21ur-14806, mrpl-37, F58G1.2,
F11A6.7, R12E2.13, cku-80, efa-6, F46C5.9, dnj-29, C36F7.19, rpn-8, ZK1290.22, C30F8.6, C09B7.2, Y82E9BR.t1, 21ur-8835, Y54G2A.73, nhr-83, rab-8, F54D8.7, K02D7.t1, Y75B8A.23, F22D6.8, F58H1.26, kvs-3, chil-24, fer-1, vps-51,
mrps-15, lsm-5, teg-1, rnf-1, 21ur-863, tag-123, C27H6.5, C37A2.8, nap-1, col-63, dhhc-1, smc-5, hpo-10, 21ur-5956, xbx-6, WBGene00021803, unc-132, T13H2.6, jnk-1, T08A9.17, cdt-1, hda-11, sws-1, nra-2, dnj-13,
B0285.3, spr-4, F25E5.8, T19A5.8, trap-1, zyg-8, taf-7.1, Y110A2AR.1, B0457.16, ift-81, Y39B6A.t2, F29D10.6, 21ur-6059, acl-2, F39E9.10, sec-5, pcn-1, B0547.34, 21ur-10205, F14F7.t1, K09E9.4, 21ur-8002, 21ur-11734, F59E12.14, npp-18,
Y32H12A.8, akap-17A, B0034.8, rpt-2, abts-1, F18A11.3, F28C6.11, sftb-1, unc-54, F40H3.10, aakg-5, F43D9.7, Y61A9LA.3, mir-52, Y23H5A.9, Y49F6B.2, F11C1.1, C28G1.9, F22F4.8, dad-1, F57C7.9, F44E2.8, C39D10.15, 21ur-14878, F54E2.1,
Y87G2A.1, 21ur-8457, snai-1, dpy-14, rtfo-1, exos-2, F52E10.7, cct-5, B0457.14, mir-2218.2, 21ur-15223, F08B6.1, F26F2.7, F40A3.6, sut-2, ints-6, Y50D4C.11, vps-60, D1046.2, Y49E10.32, T21C9.14, wah-1, C37C3.9, 21ur-6510, unc-94,
nhr-40, tig-2, mab-20, cah-4, DL2.2, ttll-5, tcl-2, C14B9.10, mtrf-1L, rgs-1, cogc-8, eif-3.E, rpb-5, imb-2, C14B1.3, epg-6, csn-5, R01B10.2, Y39A3CL.7, ltd-1, C16H3.6, C09H10.13, Y51H7C.3, dkc-1, 21ur-4615,
his-5, madf-10, 21ur-8175, F28F8.12, ndua-2, T10B11.6, C29A12.13, W03A5.2, mir-5595, jhdm-1, hasp-1, mans-3, lfi-1, epg-8, vps-35, F13A7.12, jun-1, E01B7.2, F41A4.3, farl-11, enee-1, aakg-3, fkb-6, linc-141, C05C9.11,
Y73E7A.1, slc-25A42, hsp-6, gob-1, F07C3.14, F22B7.t5, C13G3.4, lin-7, H28G03.8, Y23H5B.7, mgrn-1, W07G4.12, F32B4.12, cap-1, marc-6, Y105C5A.1272, fipp-1, C33G3.12, cct-6, enpl-1, 21ur-542, Y65A5A.t3, dot-1.1, C05H8.4, Y69A2AR.28,
pat-6, C14F11.29, F55F10.1, T14G12.8, rpl-15, F02H6.t1, C07A12.19, spgt-1, npp-14, R03D7.9, linc-22, btf-1, C07D8.6, Y7A5A.t1, hgap-1, 21ur-10444, ZK265.11, ceh-74, klp-16, 21ur-1746, M05B5.10, K06A5.3, tbb-2, H28G03.7, cls-2,
cdk-12, usp-4, mrpl-44, 21ur-9340, pab-2, pfd-5, C05D9.3, txt-13, mom-1, F02A9.1, uaf-2, wrt-5, D1007.15, Y53C10A.17, Y53C10A.18, F56F10.2, B0041.8, nfi-1, R01B10.7, C14F11.14, unc-59, bir-1, npp-16, ZC449.t1, aldo-1,
taf-11.1, F07F6.8, C54E4.10, Y113G7A.19, C03H5.5, T25C12.9, C16H3.3, F47A4.t1, K11D5.2, nstp-10, C05E7.6, Y92H12BM.1, Y18D10A.3, 21ur-409, W02H5.2, phf-10, K04C2.8, sup-10, elpc-2, rtw-5, hmg-11, F39H2.3, hint-3, trpp-6, nhr-48,
Y55F3BR.17, Y41E3.1, W02B8.11, gcy-33, F55A3.7, 21ur-7985, rbx-1, vha-14, ekl-1, C54D10.20, hum-5, Y65A5A.25, dpy-27, sec-61.B, M02F4.11, 21ur-11187, H15M21.1, ZK1320.11, ufd-3, mig-13, chaf-1, T12G3.11, 21ur-3655, sdz-1, num-1,
C52E4.8, hinf-1, ZK721.6, Y76B12C.10, lea-1, 21ur-568, edc-4, T06E6.1, ZK1055.7, C34F11.14, 21ur-2298, gst-1, ran-5, W04C9.4, K02G10.9, ndub-3, C08G9.6, C04G6.2, Y73F8A.1173, mlc-1, F46F3.6, T24B8.7, srh-269, grwd-1, cyn-4,
tsp-8, F17H10.8, C24G6.12, nssp-60, F59D12.5, F18C5.13, W04C9.2, rmd-2, snx-1, ddx-46, W01D2.9, cyy-1, K06H7.7, T07D3.12, R03D7.14, F33H2.2, M163.19, dnj-14, wdr-5.2, F25H8.2, mig-38, cpz-1, sup-9, hil-7, vab-8,
C17E4.16, mel-28, F59A7.8, nmt-1, Y37H2A.16, Y41E3.8, 21ur-7562, mec-6, eif-2D, swsn-9, K08F4.14, gei-17, F13B9.9, egl-19, gcy-35, M01G5.1, F56E3.17, R02F2.4, ZK377.6, C02B10.3, com-1, C16B8.9, cwc-15, ZK899.10, cima-1,
glp-4, rbm-7, F07A11.9, ZK381.39, Y104H12A.t1, cah-3, K10H10.14, snpc-4, ZK1236.12, srh-2, M117.3, 21ur-13046, 21ur-15369, zip-1, gldr-2, E01G6.5, gld-3, klp-20, B0280.9, Y50D4A.1, gad-1, rfl-1, nol-10, 21ur-13233, Y39A1A.21,
Y57E12B.8, ife-2, tgn-38, Y43B11AR.7, twk-43, C03B8.3, gly-9, npp-12, bet-2, K04D7.14, clec-264, unc-30, lron-10, linc-153, F59C12.7, hira-1, nse-1, C48C5.t1, T25D3.8, eef-1A.2, 21ur-15247, apg-1, svop-1, cutl-2, kin-1,
H13N06.10, pnpt-1, T25C12.7, idh-2, C40C9.16, 21ur-10581, sorf-1, pph-4.1, Y38F2AR.14, natb-1, F10F2.15, rpl-36, M79.2, B0285.15, B0250.18, K01A11.7, T14F9.t1, E02D9.1, 21ur-14253, C44E4.10, T13F2.6, sec-22, Y97E10AL.4, mys-1, chp-1,
his-60, aak-1, test-1, gtap-2, gst-9, 21ur-5825, ech-5, ZK816.8, srp-7, rae-1, Y7A9D.62, Y58A7A.3, vps-4, F47F6.15, ppgn-1, F09G8.7, rnh-1.0, ucr-2.2, bath-38, pmpl-1, C16C10.4, acs-19, vha-15, 21ur-9060, R11.t3,
K11H12.13, F48A11.4, C37H5.13, Y47G7B.2, tag-294, slr-2, ubc-23, T01C1.7, Y105E8A.20, mrck-1, skr-1, sas-6, T22C1.12, Y15E3A.8, R90.8, exos-7, 21ur-15409, yju-2, cul-3, myo-3, mafr-1, C41D11.3, ifet-1, tam-1, 21ur-2021,
K03H6.8, T20F10.2, lgg-3, T24A11.9, uncp-18, act-1, F56F11.7, F18A1.7, 21ur-12807, thoc-3, deb-1, timm-17B.1, vab-10, emb-5, 21ur-9775, K02A11.11, pas-4, rol-3, Y106G6G.2, mir-2213, bath-40, erm-1, stc-1, Y43F8C.22, Y39B6A.t1,
21ur-4843, plc-4, T25E4.3, T09B4.13, F13C5.2, F54D5.21, E03H4.8, nud-1, F44E2.9, F58H1.10, F31A3.3, dlc-1, C15C6.5, pxn-1, Y38F2AL.8, nduf-9, C24H11.13, T10B10.4, klc-1, F19B10.1, R10D12.13, F07A11.13, nsph-1.2, srh-170, H05G16.2,
F44E7.13, C29A12.12, T25G3.1, mogs-1, T23E7.2, prp-4, F56H11.10, rab-7, trr-1, Y49E10.16, egl-3, hrg-13, F29D10.7, linc-149, K04G2.15, ZK688.5, ret-1, K01A2.3, K08B12.6, bud-31, mat-1, cal-1, mrpl-23, fbxa-137, F22H10.6,
arf-1, cpr-9, gon-4, R03E9.7, F26D11.1, C16A11.2, abi-1, Y82E9BR.3, exc-5, Y53F4B.54, ZK637.12, stt-3, T10D4.6, H08J11.9, tufm-2, rbr-2, H06I04.9, F53G12.12, dnpp-1, F10F2.12, spn-4, lsm-1, Y71H2AM.3, 21ur-2786, F52B5.9,
T20G5.16, C33G3.10, T20F7.1, pdxk-1, ZC581.14, M79.6, 21ur-8662, ZK809.5, cyn-5, M02F4.t1, utx-1, EGAP3.2, rpr-1, epi-1, F33C8.9, eif-3.I, cey-1, tag-342, D1046.t1, hst-3.2, tba-1, npr-6, ZK643.9, zig-1, 21ur-14951,
C01G8.10, rpl-21, mir-2214, gly-20, T19B4.8, acaa-2, H03A11.6, 21ur-6489, plag-15, znf-706, R04F11.23, F54D5.9, bath-44, F29F11.21, linc-50, cars-1, ptr-4, Y57G11C.33, B0379.6, M03B6.1, 21ur-12794, bub-1, hmgr-1, C32D5.11, fkb-2,
F42A10.t1, C27C12.4, Y39A3CL.4, C25G4.16, suds-3, wve-1, dyn-1, 21ur-13854, R107.2, F28F9.16, C08G5.9, cul-4, hut-1, cra-1, T04C12.18, Y22D7AL.10, 21ur-13468, ZK381.50, ZC455.t1, comt-3, H06A10.3, cyld-1, 21ur-11466, pde-4, T08G11.8,
ZK899.t1, F30F8.1, spr-2, K02F2.8, glb-8, dap-1, ZK484.10, lgc-34, Y105C5B.1415, mix-1, lec-1, F41H10.3, Y105C5A.14, serp-1.1, T03G11.18, ppm-1.D, rml-1, mir-2207, idhb-1, Y73B6BL.278, C05D2.16, C31E10.5, F46G11.18, Y76B12C.6, eri-5,
ZK809.12, F42E11.6, 21ur-5028, C39F7.5, lid-1, brc-1, eas-1, C55A6.10, Y55F3AR.2, lpd-5, phb-2, K01A6.12, ttyh-1, 21ur-844, smap-1, nrsn-1, K08B5.2, K01A12.t2, mpst-1, Y69A2AR.41, F58D5.t1, ave-1, mcm-5, snx-17, shk-1,
fbxa-141, F21F12.2, 21ur-5629, R04F11.2, Y94H6A.10, H01A20.4, C41G11.18, 21ur-3686, otub-1, mir-4936, R05G6.5, F43G9.17, C15C6.3, R04F11.20, F40F11.3, Y32G9A.13, R04E5.9, nucl-1, 21ur-15008, E01A2.9, cox-6C, iff-2, C05C9.14, C16C2.7, pfs-2,
F55F3.8, apt-9, 21ur-11527, K07C5.3, manf-1, W01D2.3, pyp-1, F52H2.t1, F12A10.8, M03F4.12, hpo-29, Y38C1BA.1, F09E5.22, F46B6.15, dif-1, F17A2.13, C43G2.t1, 21ur-2546, Y24F12A.1, mdt-6, C55A6.1, tag-335, vps-36, F37C4.5, dpy-26,
rga-8, F25D1.11, C04A2.t1, W04D2.4, Y110A7A.23, F15G9.5, F30H5.4, sin-3, F08G5.t3, 21ur-4871, T27F2.5, F45B8.17, adr-1, F13D11.9, T28B11.17, Y38E10A.24, 21ur-184, hrpf-2, C56C10.15, pan-1, C49A1.10, C41C4.9, 21ur-10110, mrps-31, K07H8.14,
vha-8, Y73F8A.1165, C46H11.6, unc-29, F11H8.6, F15G9.t1, pfkb-1.1, T19F4.2, F46C5.2, smg-8, H40L08.1, gtsf-1, linc-143, C09G1.2, tmem-107, calu-2, B0207.6, C15C6.t1, penr-1, max-1, ZC64.17, mrps-12, F31F7.6, F15B9.t1, 21ur-11022,
swd-2.2, R04F11.22, C15C8.4, piit-1, his-61, hrpr-1, rgs-4, sec-23, sod-1, usp-5, ints-11, atg-18, srd-4, Y41C4A.17, dli-1, Y71F9AL.19, 21ur-14585, vnut-1, C05C9.6, F01E11.19, act-3, T19E7.25, mec-14, F54B11.5, K10B4.8,
R107.5, lsm-6, Y38A10A.10, rps-21, spe-39, nduf-6, F08D12.12, twk-17, ubc-3, T28C6.7, F33H2.3, sir-2.1, ttr-36, icp-1, R151.1, imb-1, sumv-1, F13D11.13, F57G12.12, tlp-1, 21ur-6357, gly-7, 21ur-6081, lap-2, T01H3.3,
spig-12, K04F10.7, H12D21.10, praf-3, 21ur-12373, tkt-1, 21ur-12532, unc-49, Y5F2A.3, F18G5.6, pghm-1, C04C11.5, attf-5, C09D8.13, his-32, par-5, C54E10.6, spig-18, F44E5.14, F58G1.12, Y54G2A.63, F53E4.1, R166.2, ZK381.53, cutl-22,
C03A3.1, WBGene00018817, ima-3, gfi-3, F59C12.t2, ZK381.40, T28D6.5, cic-1, T05G5.15, sulp-1, cdc-14, unc-11, F26F12.17, F19H6.8, sftb-6, WBGene00018570, T06G6.15, C04C11.18, cye-1, Y57G11C.3, C24H12.4, cap-2, F39G3.3, rom-5, icmt-1,
atp-1, 21ur-3310, rpac-19, zfp-1, Y43F8C.7, C52E4.14, prp-18, R151.12, rpa-2, rde-1, ZK829.7, K02A4.9, ccd-5, F45F2.10, rps-13, npp-27, C54H2.10, W03C9.t1, F53A2.9, M01H9.4, sec-15, Y92H12A.5, cyc-1, mtch-1, R13H4.5,
21ur-4977, fbp-1, ant-1.1, C14A11.9, C34C12.8, Y54G2A.69, F42C5.16, Y48G10A.6, ppfr-2, F07C6.4, nbet-1, F44G4.3, 21ur-3216, sop-2, K06C4.18, rsy-1, T28B11.18, 21ur-15210, vha-4, 21ur-12913, R08D7.5, 21ur-15064, F59F5.9, K08B5.5, rps-17,
F25B5.3, sart-3, F08G5.18, Y75B7AL.9, 21ur-6624, Y55F3BR.6, T09F3.4, E02H1.1, gldi-1, B0244.14, hlb-1, spds-1, F14E5.2, T21B6.11, pash-1, vha-3, C17G1.9, C10G11.17, K07C11.8, F20D12.10, zyg-11, R05F9.15, pcp-5, F08G12.3, B0507.15,
linc-73, rbmx-2, Y54E10BR.2, gst-43, K03E5.6, M01G12.8, C26F1.3, T06F4.15, ech-2, 21ur-12793, 21ur-2982, C04F12.15, dcap-1, T20D4.13, eif-3.C, rps-14, K08E5.7, zag-1, H06A10.t1, sto-4, 2L52.1, Y55F3C.15, arrd-15, gid-8, ltah-1.1,
D2007.1, supr-1, F55G7.t2, F54C9.9, mir-8209, atf-6, C14F5.10, F35C12.6, ril-1, C35E7.4, rpsa-1, lact-4, K04G11.8, F28H6.4, 21ur-13226, 21ur-10269, T02E9.24, pptr-2, 21ur-6659, F53H4.6, C18D4.6, lido-18, B0035.19, C16A3.11, C34H3.11,
lgc-12, 21ur-9182, R03E9.10, C30B5.16, C33F10.21, pgm-1, noca-2, mir-241, sip-1, psme-4, eif-2A, calu-1, pid-3, B0212.3, 21ur-14207, F38E11.9, nduv-2, Y71H2B.8, copg-1, K09E9.8, T09A5.15, ubc-12, Y32G9A.2, 21ur-11485, Y38C1AA.1,
tag-51, C34H3.12, nhr-1, 21ur-14629, F22E5.9, rpb-8, sup-24, F07H5.3, pisy-1, dhhc-9, K01G5.10, nduf-2.2, C53D6.20, clpf-1, ZK1320.14, hipr-1, kgb-1, Y73F8A.t4, C18A3.12, C53D6.6, unc-40, 21ur-9572, F36H1.14, ubxn-4, cdk-5,
F58A3.6, gars-1, Y119D3B.12, mtm-3, 21ur-13202, tns-1, C10H11.11, dhs-1, R02D5.13, aqp-2, gpb-1, tag-281, ttr-47, R09A8.6, eef-2, F22D3.4, snpc-1.1, ZC404.17, hmgs-1, mecr-1, F30A10.16, T28F4.1, moag-4, egl-45, Y75B8A.7,
rog-1, erh-1, dnj-1, ahsa-1, dog-1, T25D10.8, rpl-34, T28B11.20, F46H5.2, atm-1, F37A4.1, arv-1, K02D7.7, 21ur-9425, ile-2, mir-55, sql-1, 21ur-8735, C56E6.14, usp-39, F54D5.17, Y37A1A.4, F08G5.3, M142.5, ragc-1,
hmg-12, mtg-1, F31E8.20, cept-2, T13H5.1, 21ur-2478, F55H2.5, set-11, F57G12.1, Y57G11C.5, wrm-1, C49C3.15, acs-4, C44C11.3, C26B2.7, Y48G1C.12, Y54G11A.17, ain-1, gclm-1, mir-8201, polk-1, F01G4.4, taf-3, ZK381.45, B0205.8,
C14H10.2, misc-1, lron-3, F19C6.8, C05A9.11, hif-1, puf-9, utp-20, 21ur-1786, 21ur-1694, pqn-27, lin-45, tres-1, DY3.12, C10F3.15, F54C9.12, Y102A11A.14, aex-5, 21ur-4913, Y53C10A.6, tag-124, unc-23, 21ur-6387, B0495.12, maea-1,
C05B5.12, C02F4.11, sur-2, 21ur-15174, npp-10, ribo-1, arx-4, mrps-18C, let-49, aipl-1, din-1, C29E4.15, F08G2.13, Y37B11A.3, 21ur-4000, F34H10.8, F55G7.6, lev-9, W04B5.5, fbxa-123, Y38H8A.10, nasp-2, 21ur-11598, aakg-2, F40F9.14,
F46G11.4, C05D9.11, ZK563.t1, lgg-2, evl-14, F56D12.10, C18H7.16, M02B1.3, nkat-3, 21ur-2542, Y43F8C.3, B0284.3, F09E5.10, F02E11.7, mut-16, dyc-1, T27E4.1, mzt-1, F47E1.11, gpcp-1, mrpl-45, acr-12, tost-1, 21ur-1368, W02H5.11,
unc-62, R04F11.11, Y54G2A.26, F55C7.2, wdr-5.1, F27C1.17, bltp-3B, 21ur-97, F53C11.5, ncbp-1, fli-1, cee-1, F20H11.4, F48F7.5, M110.3, nspc-17, etr-1, T06H11.t2, Y67H2A.2, nkb-1, fbxb-88, Y69E1A.5, ppk-3, cash-1, isp-1,
nubp-1, ZK795.2, W01G7.4, F09A5.11, gpr-158, vps-32.1, dhfr-1, irg-2, F37D6.10, cct-2, C06A12.3, cyc-2.1, C17H12.10, cdc-48.1, 21ur-13071, Y55F3AM.9, T10B10.t2, toe-1, Y54G2A.68, linc-27, F46F3.14, Y39B6A.43, T26H10.9, C26G2.3, F43E2.1,
T09B4.2, T04C9.2, wapl-1, ZK697.16, ZC239.6, vha-1, wshc-4, F13H8.2, mir-239.2, F40F9.15, ZK512.2, marb-1, gldi-2, linc-131, F59C6.18, Y71F9AL.9, F55F3.t1, gtf-2H3, jmjd-4, C43G2.30, immt-1, spi-4, 21ur-7191, acl-6, Y48G8AL.18,
W10C8.14, iars-1, C16C8.18, ajm-1, F32D8.13, F25G6.19, 21ur-6692, lst-5, Y69A2AR.39, F44E2.7, psf-1, F48E3.11, popl-1, ubxn-6, K08D12.3, Y48B6A.18, pbs-2, F10G8.12, tceb-3, cec-10, mrpr-1, egrh-1, C48A7.11, F45E12.5, R06C1.4,
R04F11.5, F35D2.16, C36B7.6, lin-59, pde-6, srpr-1.1, R03H10.6, F13D11.19, C06B3.6, Y37E3.29, sec-62, ckb-1, Y105C5B.t1, C34E11.14, F46G11.19, rps-15, tac-1, 21ur-11604, F10E9.11, T04D3.t2, nol-6, 21ur-13544, C04C11.8, T06D8.11, F17C11.15,
K09A11.t1, 21ur-10419, F43G6.8, R11.t1, mcm-2, F54E4.5, snrp-3, 21ur-6499, T23F6.3, F08G2.16, smg-2, kel-3, K03H1.13, usp-3, rft-2, C34E10.10, C17C3.23, glrx-10, Y43F4B.10, F47B8.2, R05F9.14, npp-8, rps-3, F07H5.4, gpr-2,
ndab-1, ape-1, Y39E4B.6, F32B4.t1, rpl-24, C49C3.8, nrde-2, 21ur-2797, apy-1, C43C3.8, algn-13, rps-26, ZC412.t1, oatr-1, epg-5, F44E2.3, F31E8.12, scc-3, C15H11.11, cfim-1, col-68, W06B11.7, pdi-1, symk-1, C27D11.3,
gmpr-1, try-3, T24B8.12, C50B6.3, spg-7, R07G3.14, Y66D12A.21, C17G10.14, Y71A12B.18, mvb-12, B0416.9, pfn-1, T22C1.5, asna-2, unc-1, snu-13, F47D12.9, klp-19, F22B3.16, mei-1, C29E4.12, C07A4.4, T02E9.5, 21ur-13033, F52C9.t1,
F08A8.10, H04M03.3, K10B3.5, pqn-68, Y66D12A.10, F08G2.5, M01G12.9, ubq-1, mrps-25, F25B4.4, Y81G3A.1, krr-1, C34D1.4, R06F6.12, 21ur-11631, hpo-18, kars-1, T04F8.2, T11G6.4, rps-11, hxk-2, F19B10.13, Y69A2AR.38, B0457.4, F46C5.6,
metl-1, epg-7, tag-266, F26E4.16, H12I19.115, 21ur-14484, jmjc-1, rpt-1, szy-20, mib-1, F58E2.8, set-26, K07D4.2, F31B12.6, nhr-256, clpp-1, sna-1, T24G10.2, F13D11.14, smcl-1, Y54G2A.58, F45E4.15, F21H7.3, 21ur-9987, F57G8.12,
cyk-4, Y57G11C.22, 21ur-13979, stam-1, pct-1, ubh-4, F52H2.1, W09C5.9, F08G2.4, C14F11.31, F56H11.9, nifk-1, Y54G2A.61, atp-3, F14B4.4, fncm-1, K01A2.10, F31F7.2, hyls-1, hlh-11, csn-1, T03G6.t1, unc-47, cpsf-2, M01H9.3,
T26E3.13, T03F7.14, 21ur-13310, coa-5, mif-1, ZK525.5, phf-30, dyf-3, cal-4, F08F8.10, F07H5.5, tbck-1, sld-2, eif-2Bepsilon, nhr-12, cdf-1, rpl-12, rte-1, R01E6.10, C50D2.11, prmt-1, 21ur-8271, F48F7.6, F35H12.1, 21ur-4352,
F43D2.13, B0019.2, 21ur-11203, mdt-9, R05D7.2, unc-8, C37C3.16, T21B6.17, T05A12.3, K12F2.3, stdh-1, cdc-73, F56F3.t1, trm-1, snf-6, B0348.10, sec-12, tex-2, F29F11.13, F14B4.t1, F13G11.145, F26F12.10, F12D9.t2, C34G6.13, K11H3.t2,
Y11D7A.10, F19D8.9, uggt-1, ostb-1, Y51H4A.1, Y32B12B.4, tag-267, 21ur-9826, hlh-30, 21ur-4621, Y37E11C.3, ddp-1, F38H4.16, msra-1, capg-1, 21ur-6270, rpl-13, M195.6, nssp-19, teg-4, B0205.12, F46A9.11, kin-29, C26D10.3, F44E7.5,
Y75B8A.31, eif-3.D, C34E11.20, rha-1, Y17D7C.3, tag-72, cyn-12, cyn-11, C23H4.11, unc-13, K01A11.3, bmk-1, F22G12.t1, unc-119, anr-20, pdi-3, linc-128, bop-1, arf-5, Y66D12A.7, 21ur-10348, C53C7.t1, itsn-1, gsp-2, nhl-3,
W04A8.1, cts-1, C16B8.t3, R11E3.1, Y105E8A.2, M04F3.4, col-157, ints-2, C35C5.20, gsy-1, 21ur-12466, F22E5.6, F56B3.11, F57A10.2, twk-28, ppm-1.H, 21ur-10491, K02A4.4, rabi-1, unc-60, F20D1.3, T11G6.2, W05B2.8, F58H1.23, ubc-18,
nssp-7, sds-22, rpl-7, rsd-3, sel-1, ZK1307.8, F20G2.7, luc-7L3, cdka-1, C45G9.2, cdl-1, srpa-72, srz-42, fipr-20, ZK1098.3, F35F11.4, rike-1, ift-43, Y67D8C.21, Y110A7A.9, flp-16, C02B4.3, smc-3, R07H5.12, srgp-1,
21ur-6661, 21ur-3080, abl-1, R12C12.8, Y69A2AR.t2, C47G2.6, C09B9.t1, ikb-1, F43D9.12, R74.11, prp-8, pir-2, 21ur-6358, duxl-1, mrpl-20, W03G11.7, 21ur-7824, H24G06.2, pas-7, nfyc-1, T10B10.11, F25G6.9, T24F1.8, H06I04.11, rpl-30,
mpz-3, R04E5.17, glb-1, pab-1, gst-20, ccb-1, egl-30, gta-1, ugt-20, ndua-5, Y39G10AR.9, C48A7.8, daf-3, K02B9.9, rps-15A, aco-1, C15C7.12, sls-2.7, ttc-4, C27B7.7, cey-4, F22B7.15, stn-1, K04C2.t3, R13A1.15,
nssp-80, jph-1, nhr-255, F01G12.11, sav-1, T21C9.16, wdr-62, memb-2, Y75B7AL.7, abtm-1, pqn-53, trpp-10, atl-1, eak-7, crn-1, pelo-1, T07D4.5, rrf-2, cope-1, zig-12, asic-2, fzr-1, Y48G8AL.13, 21ur-11384, 21ur-7109,
F54D8.8, cas-1, 21ur-7600, smu-1, F15C11.7, T08A9.t1, str-12, sas-5, W03C9.9, sike-1, 21ur-10388, unc-61, sna-3, ceh-38, hars-1, ttn-1, kup-1, B0511.12, R07B7.20, C18G1.1, rpn-1, rpn-9, rpn-5, C18E9.5, bub-3,
fat-3, tag-340, 21ur-14926, T26C11.9, T07E3.4, T10H9.10, acy-1, cogc-6, swsn-4, gskl-1, R01E6.18, C47E8.4, Y52B11A.10, ZK287.1, ZK973.8, ZK353.10, H06I04.12, klp-18, T28D9.13, pat-4, 21ur-11063, C14B1.2, F47G4.13, F22E12.9, W05E10.12,
W09D6.t1, sluh-7, C37H5.5, cdk-9, rpl-6, Y65B4BR.10, 21ur-11168, Y55F3BR.t1, ZC247.6
